# spinocerebellar ataxia 12

Organism: Rattus norvegicus
Source: Alliance of Genome Resources disease annotations
Evidence codes: IEA electronic annotation

An autosomal dominant cerebellar ataxia that is characterized by minor ataxia and intention tremor, has material basis in CAG expansion of the PPP2R2B gene.

Associated genes (1):
- Ppp2r2b (protein phosphatase 2, regulatory subunit B, beta): implicated via orthology, IEA based on PPP2R2B (Hsa)

Identifier: DOID:0050962
Synonyms: PPP2R2B-related condition; PPP2R2B-related disorder; SCA12; spinocerebellar ataxia type 12
Parent terms: is a autosomal dominant cerebellar ataxia
